PD218421
Homo sapiens, Probes & Drugs

Targets (30):
- ALDH1A1 (aldehyde dehydrogenase 1 family member A1): biochemical pActivity 4.95
- ALOX12 (arachidonate 12-lipoxygenase, 12S type): biochemical pActivity 5.3
- ALOX15 (arachidonate 15-lipoxygenase): biochemical pActivity 5.8
- CDK5 (cyclin dependent kinase 5): biochemical pActivity 4.63
- CDK5R1 (cyclin dependent kinase 5 regulatory subunit 1): biochemical pActivity 4.63
- DYRK1A (dual specificity tyrosine phosphorylation regulated kinase 1A): biochemical pActivity 5.5
- ESR2 (estrogen receptor 2): biochemical pActivity 5.3
- FBXO3 (F-box protein 3): biochemical pActivity 4.85
- FFP: biochemical pActivity 4.1
- GAA (alpha glucosidase): biochemical pActivity 4.95
- GFER (growth factor, augmenter of liver regeneration): biochemical pActivity 5.91
- HPGD (15-hydroxyprostaglandin dehydrogenase): biochemical pActivity 4.85
- HSD17B10 (hydroxysteroid 17-beta dehydrogenase 10): biochemical pActivity 5.3
- HSP90AA1 (heat shock protein 90 alpha family class A member 1): biochemical pActivity 6.13
- HSP90AB1 (heat shock protein 90 alpha family class B member 1): biochemical pActivity 6.13
- KDM4E (lysine demethylase 4E): biochemical pActivity 4.55
- KMT2A (lysine methyltransferase 2A): biochemical pActivity 4.75
- LEF: biochemical pActivity 4.9
- LMNA (lamin A/C): biochemical pActivity 5.1
- MAPK1 (mitogen-activated protein kinase 1): biochemical pActivity 4.8
- MAPT (microtubule associated protein tau): biochemical pActivity 5.2
- MEN1 (menin 1): biochemical pActivity 4.75
- MEX-5: biochemical pActivity 4.68
- PKM (pyruvate kinase M1/2): biochemical pActivity 5.5
- POLB (DNA polymerase beta): biochemical pActivity 4.4
- POS-1: biochemical pActivity 4.47
- RECQL (RecQ like helicase): biochemical pActivity 4.85
- SMN1 (survival of motor neuron 1, telomeric): biochemical pActivity 4.7
- TGR: biochemical pActivity 4.35
- TSHR (thyroid stimulating hormone receptor): biochemical pActivity 4.4
